Organism: Mus musculus
Source: miEAA, miRWalk Pathways mature

microRNAs (16):
mmu-let-7b-5p mmu-miR-133a-3p mmu-miR-15a-5p mmu-miR-181b-5p mmu-miR-19b-3p mmu-miR-1a-3p mmu-miR-210-3p mmu-miR-27a-3p mmu-miR-301b-3p mmu-miR-30e-5p mmu-miR-340-5p mmu-miR-34b-5p mmu-miR-425-5p mmu-miR-541-5p mmu-miR-7b-5p mmu-miR-9-5p

microRNA set: WP295 Electron Transport Chain
